DNA replication proofreading
Xenopus tropicalis, Gene Ontology annotations

Correction of replication errors by DNA polymerase using a 3'-5' exonuclease activity.

Identifier: GO:0045004
Parent terms: is a DNA repair; is a DNA-templated DNA replication maintenance of fidelity
Aspect: biological process
Evidence codes: IBA biological aspect of ancestor

Genes annotated directly (2):
- pole (polymerase (DNA directed), epsilon, catalytic subunit): involved in, IBA
- pold1 (polymerase (DNA directed), delta 1, catalytic subunit): involved in, IBA
